amyotrophic lateral sclerosis type 10
Mus musculus, Rat Genome Database disease ontology annotations

An amyotrophic lateral sclerosis that has material basis in mutation in the TARDBP gene on chromosome 1.

Identifier: DOID:0060201
Synonyms: ALS10; amyotrophic lateral sclerosis 10; AMYOTROPHIC LATERAL SCLEROSIS 10 WITH OR WITHOUT FRONTOTEMPORAL DEMENTIA
Parent terms: is a amyotrophic lateral sclerosis
Evidence codes: IAGP association of genotype and phenotype; ISO sequence orthology

Genes annotated directly (5):
- Erbb4 (erb-b2 receptor tyrosine kinase 4): ISO from ClinVar PMID:25741868
- Optn (optineurin): ISO from ClinVar PMID:20428114
- Sod1 (superoxide dismutase 1, soluble): ISO from ClinVar PMID:14506936
- Tardbp (TAR DNA binding protein): IAGP from MouseDO; ISO from CTD; ISO from OMIM; 1 more
- Tuba4a (tubulin, alpha 4A): ISO from ClinVar PMID:25741868
